Disease: non-syndromic X-linked intellectual developmental disorder 111
Species: Homo sapiens
Database: Alliance of Genome Resources disease annotations
Description: A non-syndromic X-linked intellectual disability characterized by different degrees of impaired intellectual development associated with motor, speech and behavioral impairments that has material basis in hemizygous or heterozygous mutation in the SLITRK2 gene on chromosome Xq27.
Identifier: DOID:0060929
Synonyms: SLITRK2-RELATED CONDITION; XLID111; X-Linked Intellectual Developmental Disorder 111
Parent terms: is a non-syndromic X-linked intellectual disability
Evidence codes: IAGP association of genotype and phenotype; IEA electronic annotation

Associated genes (1):
- SLITRK2 (SLIT and NTRK like family member 2): implicated via orthology, IEA based on Slitrk2 (Mmu) | implicated, IAGP
